GO term: negative regulation of monocyte chemotactic protein-1 production
Species: Mus musculus
Database: Gene Ontology annotations
Description: Any process that stops, prevents, or reduces the frequency, rate, or extent of production of monocyte chemotactic protein-1.
Identifier: GO:0071638
Synonyms: negative regulation of CCL2 production; negative regulation of MCP-1 production
Parent terms: is a negative regulation of chemokine production; is a regulation of monocyte chemotactic protein-1 production
Regulates: negatively regulates monocyte chemotactic protein-1 production
Aspect: biological process
Evidence codes: IDA direct assay; IEA electronic annotation; IMP mutant phenotype; ISO sequence orthology; ISS sequence or structural similarity

Genes annotated directly (9):
- Erbin (Erbb2 interacting protein): involved in, IMP (occurs in embryonic fibroblast; happens during response to muramyl dipeptide) PMID:16203728
- Gstp1 (glutathione S-transferase, pi 1): involved in, IDA PMID:18962899; ISO
- Apod (apolipoprotein D): involved in, ISS; IEA; ISO
- Gstp3 (glutathione S-transferase pi 3): involved in, ISO
- Cd24a (CD24a antigen): involved in, IMP (has input Hmgb1) PMID:19264983
- Socs5 (suppressor of cytokine signaling 5): involved in, IMP (part of vascular endothelial cell response to fluid shear stress; part of cellular response to low-density lipoprotein particle stimulus; occurs in blood vessel endothelial cell) PMID:24255059
- Gstp2 (glutathione S-transferase, pi 2): involved in, ISO
- C1qtnf3 (C1q and tumor necrosis factor related protein 3): involved in, IEA; ISO
- Nr1h4 (nuclear receptor subfamily 1, group H, member 4): involved in, IMP PMID:18972444
